Organism: Homo sapiens
Source: miEAA, miRPathDB KEGG mature

microRNAs (41):
hsa-miR-125b-1-3p, hsa-miR-125b-5p, hsa-miR-127-3p, hsa-miR-15a-5p, hsa-miR-15b-5p, hsa-miR-16-5p, hsa-miR-18a-5p, hsa-miR-195-5p, hsa-miR-196b-5p, hsa-miR-200c-3p, hsa-miR-30a-5p, hsa-miR-30c-5p, hsa-miR-3168, hsa-miR-3177-3p, hsa-miR-34a-5p, hsa-miR-34c-5p, hsa-miR-3622a-3p, hsa-miR-3622b-3p, hsa-miR-378j, hsa-miR-424-5p, hsa-miR-4273, hsa-miR-4274, hsa-miR-4460, hsa-miR-448, hsa-miR-4680-5p,
hsa-miR-494-3p, hsa-miR-497-5p, hsa-miR-503-5p, hsa-miR-539-5p, hsa-miR-548ad-3p, hsa-miR-6073, hsa-miR-615-3p, hsa-miR-6755-3p, hsa-miR-6765-3p, hsa-miR-6788-3p, hsa-miR-6798-3p, hsa-miR-6839-5p, hsa-miR-6874-3p, hsa-miR-7-5p, hsa-miR-888-5p, hsa-miR-892b

microRNA set: Protein processing in endoplasmic reticulum
